Solenopsis amblychila: curated Gene Ontology annotations
Source: UniProt-GOA
Evidence codes: ISS sequence or structural similarity

extracellular region (cellular component, GO:0005576)
- Gp-9 (Pheromone-binding protein Gp-9): located in, ISS

social behavior (biological process, GO:0035176)
- Gp-9: involved in, ISS
